Disease: appendicitis
Species: Homo sapiens
Database: Alliance of Genome Resources disease annotations
Description: An appendix disease that involves inflammation and infection of the appendix caused by the blockage of the lumen with a small, hard piece of stool, a foreign body or worms. Mucus backs up in the appendiceal lumen, causing bacteria that live inside the appendix to multiply. The infection has symptom pain, in the upper abdomen initially and later in the lower abdomen, has symptom nausea, has symptom vomiting and has symptom fever.
Identifier: DOID:8337
Synonyms: acute appendicitis; acute appendicitis with generalized peritonitis; acute appendicitis with peritoneal abscess; Perforated Appendicitis; ruptured appendicitis
Parent terms: is a gastroenteritis; is a appendix disease; is a Intraabdominal Infections
Evidence codes: IDA direct assay; IEP expression pattern

Associated genes (2):
- F2 (coagulation factor II, thrombin): implicated, IDA PMID:21663567
- PLAU (plasminogen activator, urokinase): marker, IEP PMID:19153874
